Relations of Homo sapiens TNFRSF1B in curated interaction databases, through Pathway Commons

TNFRSF1B interacts with ACTG1 (IntAct) [PMID 14743216]; ADAM17 (BioGRID) [PMID 17010968, 36185580]; AEBP2 (BioGRID) [PMID 33961781]; AFAP1 (BioGRID) [PMID 33961781]; AGAP3 (BioGRID) [PMID 33961781]; AIFM1 (IntAct) [PMID 14743216]; AKIP1 (BioGRID) [PMID 33961781]; AMD1 (BioGRID) [PMID 33961781]; ANAPC10 (BioGRID) [PMID 33961781]; AP1G1 (BioGRID) [PMID 33961781]; ARMCX5 (BioGRID) [PMID 33961781]; ARRB1 (BioGRID) [PMID 33961781]; ARRB2 (BioGRID) [PMID 33961781]; ASB3 (BioGRID) [PMID 15899873]; ATAD3A (IntAct) [PMID 14743216]; ATP1A1 (IntAct) [PMID 14743216]; ATP2A1 (IntAct) [PMID 14743216]; ATP2A2 (IntAct) [PMID 14743216]; ATP5F1A (IntAct) [PMID 14743216]; BAG2 (IntAct) [PMID 14743216]; BIRC2 (BioGRID) [PMID 33961781]; BIRC3 (BioGRID) [PMID 29378181]; BMX (HPRD) [PMID 12370298]; C1QBP (IntAct) [PMID 14743216]; C2CD5 (BioGRID) [PMID 33961781].
TNFRSF1B interacts with C6orf120 (BioGRID) [PMID 33961781]; CABLES2 (BioGRID) [PMID 33961781]; CAD (IntAct) [PMID 14743216]; CALM2 (IntAct) [PMID 14743216]; CAV1 (BioGRID/HPRD) [PMID 11112773]; CBX2 (BioGRID) [PMID 33961781]; CBX6 (BioGRID) [PMID 33961781]; CCDC112 (BioGRID) [PMID 33961781]; CCNT1 (BioGRID) [PMID 33961781]; CD14 (IntAct/BioGRID) [PMID 21988832]; CDC6 (BioGRID) [PMID 33961781]; CDCA8 (BioGRID) [PMID 33961781]; CDIPT (IntAct) [PMID 14743216]; CENPV (BioGRID) [PMID 33961781]; CEP57 (BioGRID) [PMID 33961781]; CHUK (BioGRID) [PMID 19287455]; CKAP2 (BioGRID) [PMID 33961781]; CLTC (IntAct) [PMID 14743216]; COPB1 (IntAct) [PMID 14743216]; CSE1L (IntAct) [PMID 14743216]; CSNK1A1 (BioGRID/HPRD) [PMID 7559483, 9109395]; CSNK1A1L (BioGRID) [PMID 8051045]; CSNK1E (BioGRID) [PMID 33961781]; DBT (IntAct/BioGRID) [PMID 14743216, 33961781]; DDB1 (IntAct) [PMID 14743216].
TNFRSF1B interacts with DDOST (IntAct) [PMID 14743216]; DDX56 (BioGRID) [PMID 33961781]; DNAH14 (BioGRID) [PMID 33961781]; DNAJA1 (IntAct) [PMID 14743216]; DNAJA3 (IntAct) [PMID 14743216]; DRG2 (BioGRID) [PMID 33961781]; EDEM2 (BioGRID) [PMID 33961781]; EEF1A2 (IntAct) [PMID 14743216]; EMC2 (IntAct) [PMID 14743216]; ENKD1 (BioGRID) [PMID 33961781]; EPPK1 (IntAct) [PMID 14743216]; FAIM (BioGRID) [PMID 33961781]; FAM76B (BioGRID) [PMID 33961781]; FANCD2 (IntAct/DIP/BioGRID/HPRD) [PMID 14743216]; FANCI (IntAct) [PMID 14743216]; FGFRL1 (BioGRID) [PMID 33961781]; FIGNL1 (BioGRID) [PMID 33961781]; FLNA (IntAct) [PMID 14743216]; FNDC3A (BioGRID) [PMID 33961781]; GAPDH (IntAct) [PMID 14743216]; GBF1 (IntAct) [PMID 14743216]; GCN1 (IntAct) [PMID 14743216]; GEN1 (BioGRID) [PMID 33961781]; GNL3 (BioGRID) [PMID 33961781]; GRN (IntAct) [PMID 24070898].
TNFRSF1B interacts with GTF2F2 (BioGRID) [PMID 33961781]; GTSE1 (BioGRID) [PMID 33961781]; HACD3 (IntAct) [PMID 14743216]; HAX1 (IntAct) [PMID 14743216]; HDLBP (BioGRID) [PMID 33961781]; HEATR6 (IntAct) [PMID 14743216]; HEXIM1 (BioGRID) [PMID 33961781]; HIVEP3 (HPRD) [PMID 11804591]; HNRNPC (IntAct) [PMID 14743216]; HNRNPU (IntAct) [PMID 14743216]; HSP90B1 (IntAct) [PMID 14743216]; HSPA1L (IntAct) [PMID 14743216]; HSPA5 (IntAct) [PMID 14743216]; HSPA6 (IntAct) [PMID 14743216]; HSPA8 (IntAct) [PMID 14743216]; HSPA9 (IntAct) [PMID 14743216]; INO80B (BioGRID) [PMID 33961781]; IPO7 (IntAct) [PMID 14743216]; IPO8 (IntAct) [PMID 14743216]; IRS4 (IntAct) [PMID 14743216]; KCTD12 (IntAct) [PMID 14743216]; KIAA0753 (BioGRID) [PMID 33961781]; KIF14 (BioGRID) [PMID 33961781]; KIF2C (BioGRID) [PMID 33961781]; KPNB1 (IntAct) [PMID 14743216].
TNFRSF1B interacts with KRT18 (BioGRID/HPRD) [PMID 10747083]; LIG3 (BioGRID) [PMID 33961781]; LRR1 (BioGRID) [PMID 33961781]; LTA (DIP/BioGRID) [PMID 1310388, 1328224, 8182064]; LUZP1 (BioGRID) [PMID 33961781]; MAD2L1 (IntAct) [PMID 14743216]; MAP3K7 (BioGRID) [PMID 33961781]; MCM10 (BioGRID) [PMID 33961781]; MCTS1 (BioGRID) [PMID 33961781]; MIS18A (BioGRID) [PMID 33961781]; MIS18BP1 (BioGRID) [PMID 33961781]; MKNK1 (BioGRID) [PMID 33961781]; MLF1 (BioGRID) [PMID 33961781]; MON2 (IntAct) [PMID 14743216]; MTX3 (BioGRID) [PMID 33961781]; MYBBP1A (BioGRID) [PMID 33961781]; MYH10 (IntAct) [PMID 14743216]; MYH9 (IntAct) [PMID 14743216]; MYLK2 (IntAct) [PMID 14743216]; MYO6 (IntAct) [PMID 14743216]; NEIL3 (BioGRID) [PMID 33961781]; NFKBIL1 (BioGRID) [PMID 33961781]; NFRKB (BioGRID) [PMID 33961781]; NFX1 (BioGRID) [PMID 33961781]; NKD2 (BioGRID) [PMID 33961781].
TNFRSF1B interacts with NOC3L (BioGRID) [PMID 33961781]; OBSL1 (BioGRID) [PMID 33961781]; OFD1 (BioGRID) [PMID 33961781]; ORC1 (BioGRID) [PMID 33961781]; PFKP (IntAct) [PMID 14743216]; PHGDH (IntAct) [PMID 14743216]; PKN1 (BioGRID) [PMID 18429822]; POC5 (BioGRID) [PMID 33961781]; POGZ (BioGRID) [PMID 33961781]; POP7 (BioGRID) [PMID 33961781]; POTEKP (IntAct) [PMID 14743216]; PRIM1 (BioGRID) [PMID 33961781]; PRIM2 (BioGRID) [PMID 33961781]; PRKDC (IntAct) [PMID 14743216]; PRR11 (BioGRID) [PMID 33961781]; RBCK1 (BioGRID) [PMID 29378181]; RCN2 (IntAct) [PMID 14743216]; RIPK1 (BioGRID) [PMID 19287455]; RNF31 (BioGRID) [PMID 29378181]; RPL23 (IntAct) [PMID 14743216]; RPL36AL (BioGRID) [PMID 33961781]; RPL38 (IntAct) [PMID 14743216]; RPS14 (IntAct) [PMID 14743216]; RPS16 (IntAct) [PMID 14743216]; RPS18 (IntAct) [PMID 14743216].
TNFRSF1B interacts with RPS27 (IntAct) [PMID 14743216]; RPS27L (IntAct) [PMID 14743216]; RPS3 (IntAct) [PMID 14743216]; RRP12 (BioGRID) [PMID 33961781]; RRP1B (BioGRID) [PMID 33961781]; SAMD1 (BioGRID) [PMID 33961781]; SAP130 (BioGRID) [PMID 33961781]; SASS6 (BioGRID) [PMID 33961781]; SDAD1 (BioGRID) [PMID 33961781]; SEC61A1 (IntAct) [PMID 14743216]; SECISBP2 (BioGRID) [PMID 33961781]; SERPINB3 (IntAct) [PMID 14743216]; SLC1A3 (IntAct) [PMID 14743216]; SLC1A5 (IntAct) [PMID 14743216]; SLC25A1 (IntAct) [PMID 14743216]; SLC25A11 (IntAct) [PMID 14743216]; SLC25A3 (IntAct) [PMID 14743216]; SLC25A4 (IntAct) [PMID 14743216]; SLC25A5 (IntAct) [PMID 14743216]; SLC25A6 (IntAct) [PMID 14743216]; SLC4A7 (BioGRID) [PMID 33961781]; SLK (BioGRID) [PMID 33961781]; SMURF2 (BioGRID/HPRD) [PMID 18671942]; SP2 (BioGRID) [PMID 33961781]; SPATS2 (BioGRID) [PMID 33961781].
TNFRSF1B interacts with SPATS2L (BioGRID) [PMID 33961781]; SSR4 (IntAct) [PMID 14743216]; STAT1 (HPRD) [PMID 10848577]; STAU2 (BioGRID) [PMID 33961781]; STX5 (BioGRID) [PMID 33961781]; TCP1 (IntAct) [PMID 14743216]; TDP2 (BioGRID/HPRD) [PMID 10764746]; TEX10 (BioGRID) [PMID 33961781]; TFDP1 (BioGRID) [PMID 33961781]; TIMM50 (IntAct) [PMID 14743216]; TNF (BIND/IntAct/DIP/BioGRID/HPRD) [PMID 1310388, 1328224, 1655744, 2158863, 2172983, 7664431 and 14 more]; TNFRSF11A (BioGRID) [PMID 36185580]; TNFRSF1A (BioGRID) [PMID 19287455, 36185580]; TNPO3 (BioGRID) [PMID 33961781]; TOP2A (BioGRID) [PMID 33961781]; TPD52L1 (BioGRID) [PMID 33961781]; TRADD (BioGRID) [PMID 19287455, 36185580]; TRAF1 (IntAct/BioGRID/HPRD) [PMID 7859281, 8069916, 9162022, 9168896, 18429822, 33961781 and 1 more]; TRAF2 (BIND/IntAct/DIP/BioGRID/HPRD) [PMID 7544915, 7639698, 8069916, 8548810, 8702708, 8710854 and 8 more]; TRAF3 (BioGRID/HPRD) [PMID 7859281, 36185580]; TRAF6 (BioGRID) [PMID 9915784]; TRAIP (BioGRID/HPRD) [PMID 9104814]; TRIM37 (BioGRID) [PMID 11279055]; TRIP13 (IntAct) [PMID 14743216]; TRO (BioGRID) [PMID 33961781].
TNFRSF1B interacts with TTC3 (BioGRID) [PMID 33961781]; TTF1 (BioGRID) [PMID 33961781]; TUBA3C (IntAct) [PMID 14743216]; TUBA3D (IntAct) [PMID 14743216]; TUBB (IntAct) [PMID 14743216]; TUBB2B (IntAct) [PMID 14743216]; TUBB4A (IntAct) [PMID 14743216]; TUFM (IntAct) [PMID 14743216]; UBB (IntAct) [PMID 14743216]; UBQLN1 (BioGRID) [PMID 21988832]; UBXN1 (BioGRID) [PMID 33961781]; UTP20 (BioGRID) [PMID 33961781]; VANGL1 (BioGRID) [PMID 33961781]; VANGL2 (BioGRID) [PMID 33961781]; VIM (IntAct) [PMID 14743216]; WDR76 (BioGRID) [PMID 33961781]; XPNPEP3 (IntAct/BioGRID) [PMID 14743216, 33961781]; XPO1 (IntAct) [PMID 14743216]; XPO5 (IntAct) [PMID 14743216]; XPOT (IntAct) [PMID 14743216]; ZC3H11A (BioGRID) [PMID 33961781]; ZC3H3 (BioGRID) [PMID 33961781]; ZMYM1 (BioGRID) [PMID 33961781]; ZNF101 (BioGRID) [PMID 33961781]; ZNF146 (BioGRID) [PMID 33961781].
TNFRSF1B interacts with ZNF280C (BioGRID) [PMID 33961781]; ZNF420 (IntAct/BioGRID) [PMID 21988832]; ZNF512 (BioGRID) [PMID 33961781]; ZNF696 (BioGRID) [PMID 33961781]; ZNF770 (BioGRID) [PMID 33961781]; ZNF92 (BioGRID) [PMID 33961781]; ZNG1B (IntAct) [PMID 14743216].
TNFRSF1B is in a complex with TNF (CORUM) [PMID 25609706]; XPNPEP3 (CORUM) [PMID 25609706].